# 6-pyruvoyltetrahydropterin synthase activity

Organism: Gallus gallus
Source: Gene Ontology annotations
Aspect: molecular function
Evidence codes: IEA electronic annotation

Catalysis of the reaction: 7,8-dihydroneopterin 3'-triphosphate = 6-pyruvoyl-5,6,7,8-tetrahydropterin + H+ + triphosphate.

Genes annotated directly (1):
- PTS (6-pyruvoyltetrahydropterin synthase): enables, IEA

Identifier: GO:0003874
Parent terms: is a carbon-oxygen lyase activity, acting on phosphates
